Pathway: glycerol-3-phosphate shuttle
Species: Saccharomyces cerevisiae
Database: YeastCyc, ConsensusPathDB

Genes (3):
GUT2, GPD1, GPD2
